# sterol transport (GO:0015918)

Organism: Saccharomyces cerevisiae
Source: YeastEnrichr library GO Biological Process 2018
Set type: genes annotated to a Gene Ontology biological process

Genes (29):
- ARV1 (sterol homeostasis protein ARV1)
- AUS1 (ATP-binding cassette sterol transporter AUS1)
- CLA4 (serine/threonine protein kinase CLA4)
- DAN1 (Dan1p)
- DET1 (acid phosphatase DET1)
- DMO1 (Dmo1p)
- HES1 (oxysterol-binding protein related protein HES1)
- KES1 (oxysterol-binding protein KES1)
- LAM1 (Lam1p)
- LAM4 (Lam4p)
- LAM5 (Lam5p)
- LAM6 (Lam6p)
- NPC2 (sterol transporter)
- OSH2 (oxysterol-binding protein related protein OSH2)
- OSH3 (oxysterol-binding protein related protein OSH3)
- OSH6 (oxysterol-binding protein OSH6)
- OSH7 (oxysterol-binding protein related protein OSH7)
- PDR11 (ATP-binding cassette multidrug transporter PDR11)
- PDR12 (ATP-binding cassette multidrug transporter PDR12)
- PDR18 (ATP-binding cassette multidrug transporter PDR18)
- PRY1 (sterol-binding protein)
- PRY2 (sterol-binding protein)
- PRY3 (Pry3p)
- SIP3 (Sip3p)
- SKM1 (putative serine/threonine protein kinase SKM1)
- SNQ2 (ATP-binding cassette transporter SNQ2)
- STE20 (mitogen-activated protein kinase kinase kinase kinase STE20)
- SWH1 (oxysterol-binding protein related protein SWH1)
- YSP2 (Ysp2p)
